microRNA set: lipid droplet disassembly (GO:1905691)
Species: Mus musculus
Database: miEAA, GO Annotations indirect mature

microRNAs (23):
mmu-miR-101b-3p, mmu-miR-1195, mmu-miR-1199-5p, mmu-miR-124-3p, mmu-miR-144-3p, mmu-miR-15a-5p, mmu-miR-291b-3p, mmu-miR-298-5p, mmu-miR-3089-5p, mmu-miR-335-3p, mmu-miR-335-5p, mmu-miR-340-5p, mmu-miR-34b-5p, mmu-miR-350-3p, mmu-miR-363-5p, mmu-miR-451a, mmu-miR-5135, mmu-miR-665-3p, mmu-miR-669f-3p, mmu-miR-709, mmu-miR-804, mmu-miR-875-5p, mmu-miR-876-5p
